Organism: Homo sapiens
Source: ChEA3 tissue library, innate immunity
Content: genes co-expressed with the factor in samples of this tissue

Co-expressed genes (300):
PNN, LUC7L2, HNRNPDL, HNRNPA2B1, SEC61A2, MAGI2, TARDBP, SETD5, ARGLU1, BOD1L1, RSF1, ATRX, NKAPD1, SMC3, ADGRA3, KRAS, ZC3H13, MATR3, CHD7, DAAM1, PTBP2, HNRNPH1, PSIP1, ZNF292, SEC63,
FBXO11, YLPM1, PRKCI, ZNF827, ZEB1, ABI2, ZNHIT6, NAP1L1, SENP2, MYEF2, CEP97, LUC7L3, SREK1, CACNG8, SAFB, SLC12A2, LSM14A, PHF14, DBN1, OGA, HNRNPA3P6, ARMCX4, PPIG, AP3B2, ZNF711,
HMGN1, WNK3, IRS1, ENOX1, AFF3, FRRS1L, CSMD2, ST8SIA1, HNRNPR, GJC1, TJP1, RCN2, AS3MT, RUFY3, IFT81, KAT6B, GPRASP1, CNTNAP3B, NEGR1, DENND5B, SAMD8, ZBTB18, ARL10, KIAA1549, PRPF38A,
ZNF532, MYH10, DYNC2I1, YES1, AXIN2, TMEM170A, TSPYL4, YWHAE, PCDH7, PREX2, KLHL7, DZIP1, AKAP9, BICD1, KLHL23, SMARCC2, RFTN2, SRSF10, PARD3, FAM184A, FZD3, NFIB, MTURN, SRGAP3, DMTF1,
TERF2IP, PGAP1, SLC8A3, CFDP1, SMARCA1, MAP1B, WASF1, GOLGA6L9, DYNC2H1, USP47, GABRB3, TTLL7, TP53BP1, CBX5, FAXC, SET, SERBP1, MYT1L, KIF3A, ARK2C, SCN8A, TSPAN6, ADGRL3, FAM171B, NFYB,
NCBP2, TNKS, CADPS, TCEAL5, SACS, PEG3, GRIA3, BEX1, LRRC4C, SPTBN1, MSI2, SCHIP1, ASXL3, NASP, RSBN1, MARCHF6, FAM171A1, NSD3, DACH1, GRIN2B, GNG4, CCDC102B, PCDH15, ADAM22, NAP1L2,
KCTD3, UBFD1, DENND2A, HTATSF1, MAPK10, NONO, TUSC3, TMTC4, PTPN11, FER, MAGI1, NTRK3, TCEAL7, SCD5, PAX3, PM20D2, MAP2, MMP16, SETBP1, SKIDA1, NOS1AP, RIMKLB, PPP2R5E, ELAVL2, MAP9,
ZKSCAN1, FBXO3, GPR161, SOX4, CACHD1, SOX11, GRIA4, NALF1, MID1, CNTNAP2, ILDR2, KDM5B, ZNRF3, SEPTIN7, HSPA4L, FSTL5, NCAM2, NOL4, GPC2, DAB1, ATAD1, SEMA6A, ANKRD11, BASP1, CNTN4,
SULT1C4, NOVA1, NUDT3, GPRASP3, PDZRN3, NAP1L3, PNMA2, ODAD4, FAT3, KIAA0408, CASC3, LRP6, UBE2O, NF1, MAGI3, CASD1, SNAP91, PIK3R3, GLI3, PLXNB1, DYNC1LI2, ATCAY, DLG2, NR2F2, PCNX4,
ENAH, ZNF536, NEDD4L, NES, NLGN4X, DLG3, TMEM200C, PHF21B, RP3-403A15.5, TMEFF2, TRA2A, EN2, TRPC1, PDE1C, UBE3A, KIF21A, UBE2H, IGDCC4, CSNK1E, AFDN, KIF5C, IFT38, MPDZ, CDC42BPA, CASTOR3P,
CPLX2, RP11-382A20.3, RALYL, MAP4K4, ZNF608, RUNX1T1, KDM1A, FAT1, HDAC2, ZFHX4, NUDCD2, CDH2, CECR2, MAP6, DACT1, DPP10, EPB41L4B, SLC25A36, SCN3B, PCDH10, LRCH2, MCF2L, ALDH7A1, FYN, SCN3A,
ZIC4, ZFYVE9, SERTAD4, RP11-114H7.1, PPP1R9A, MBOAT2, CLASP1, ZNF300, LDLRAD4, MARK1, CHML, PCYT1B, PCDHA4, WDR27, RCN1, PCDHB10, CH17-5A7.1, ANK2, FNBP1L, SGCB, PCDH17, PDS5B, RFX3, SUCO, PTPRD

Transcription factor: ZNF326 (zinc finger protein 326)
